# abnormal brain ventricular system morphology

Organism: Mus musculus
Source: Mouse Genome Informatics, Mammalian Phenotype annotations of single-gene genotypes
Further genes annotated only to more specific terms: 409

any structural anomaly of the brain ventricles, their associated choroid plexuses or the intercommunicating channels that connect the ventricular system

Genes whose perturbation gives this phenotype (9):
- Arl6 (ADP-ribosylation factor-like 6): Arl6<tm2Vcs>/Arl6<tm2Vcs> PMID:22139371
- Dync1h1 (dynein cytoplasmic 1 heavy chain 1): Dync1h1<tm1.1Ics>/Dync1h1<+> PMID:36933672
- Erbb3 (erb-b2 receptor tyrosine kinase 3): Erbb3<tm1Gne>/Erbb3<tm1Gne> PMID:9362461
- Foxc1 (forkhead box C1): Foxc1<ch>/Foxc1<ch>
- hy1 (hydrocephalus 1): hy1/hy1
- Kif27 (kinesin family member 27): Kif27<Gt(OST441915)Lex>/Kif27<Gt(OST441915)Lex> PMID:21746835
- Napa (N-ethylmaleimide sensitive fusion protein attachment protein alpha): Napa<hyh>/Napa<hyh> PMID:2364541
- Rnd3 (Rho family GTPase 3): Rnd3<Gt(IST12405G10)Tigm>/Rnd3<Gt(IST12405G10)Tigm> PMID:23630292
- Vangl2 (VANGL planar cell polarity 2): Vangl2<Lp>/Vangl2<+> PMID:923728

Identifier: MP:0002200
Synonyms: abnormal brain ventricle/choroid plexus; abnormal choroid/ventricle
Parent terms: is a abnormal brain morphology
Child terms with annotated genes: abnormal brain ventricle morphology (290); hydrocephaly (231); abnormal cerebral aqueduct morphology (29); abnormal brain interventricular foramen morphology (3)
